Organism: Homo sapiens
Source: Harmonizome dataset HMDB Metabolites of Enzymes
Set type: metabolite
Association: protein-metabolite associations by manual literature curation
Measurement: association by literature curation

Genes (34):
- CPT1B (carnitine palmitoyltransferase 1B)
- MOGAT3 (monoacylglycerol O-acyltransferase 3)
- CPT1A (carnitine palmitoyltransferase 1A)
- PLB1 (phospholipase B1)
- LIPF (lipase F, gastric type)
- APOA1 (apolipoprotein A1)
- PNLIPRP1 (pancreatic lipase related protein 1)
- APOA4 (apolipoprotein A4)
- MOGAT1 (monoacylglycerol O-acyltransferase 1)
- MTTP (microsomal triglyceride transfer protein)
- MGLL (monoglyceride lipase)
- CETP (cholesteryl ester transfer protein)
- PNLIPRP2 (pancreatic lipase related protein 2 (gene/pseudogene))
- PNPLA3 (patatin like domain 3, 1-acylglycerol-3-phosphate O-acyltransferase)
- APOC3 (apolipoprotein C3)
- CD36 (CD36 molecule (CD36 blood group))
- SLC27A1 (solute carrier family 27 member 1)
- LIPA (lipase A, lysosomal acid type)
- LIPG (lipase G, endothelial type)
- LPL (lipoprotein lipase)
- CPT2 (carnitine palmitoyltransferase 2)
- APOE (apolipoprotein E)
- LIPC (lipase C, hepatic type)
- DGAT1 (diacylglycerol O-acyltransferase 1)
- CES1 (carboxylesterase 1)
- MOGAT2 (monoacylglycerol O-acyltransferase 2)
- APOA5 (apolipoprotein A5)
- APOB (apolipoprotein B)
- PNPLA4 (patatin like domain 4, phospholipase and triacylglycerol lipase)
- DGAT2 (diacylglycerol O-acyltransferase 2)
- LIPE (lipase E, hormone sensitive type)
- CEL (carboxyl ester lipase)
- P4HB (prolyl 4-hydroxylase subunit beta)
- PNLIP (pancreatic lipase)

Gene set: TG(18:0/20:2n6/22:0)
Link: http://www.hmdb.ca/metabolites/HMDB45129
